# actin filament bundle organization (GO:0061572)

Organism: Mus musculus
Source: miEAA, GO Annotations indirect mature

microRNAs (15):
mmu-miR-297a-5p mmu-miR-329-3p mmu-miR-34b-5p mmu-miR-362-3p mmu-miR-466f-3p mmu-miR-466i-3p mmu-miR-466q mmu-miR-467f mmu-miR-669c-3p mmu-miR-677-5p mmu-miR-6951-3p mmu-miR-7013-3p mmu-miR-7078-3p mmu-miR-7116-3p mmu-miR-9-5p
